# ichthyosis

Organism: Saccharomyces cerevisiae S288C
Source: Alliance of Genome Resources disease annotations
Evidence codes: IEA electronic annotation; ISS sequence or structural similarity

A skin disease characterized by drying and scaling of skin with the accumulation of thick scales and cracks that may be painful or bleed.

Associated genes (3):
- ICT1 (lysophosphatidic acid acyltransferase ICT1): implicated, ISS based on ABHD5 (Hsa) PMID:25860149
- ELO3 (fatty acid elongase ELO3): implicated via orthology, IEA based on ELOVL1 (Hsa)
- FAT1 (long-chain fatty acid transporter FAT1): implicated via orthology, IEA based on SLC27A4 (Hsa)

Further genes annotated to more specific terms (18):
- AYR1 (acylglycerone-phosphate reductase)
- CLD1 (carboxylic ester hydrolase)
- DIT2 (putative cytochrome P450)
- ECM18 (alpha/beta hydrolase family protein)
- ERG24 (delta(14)-sterol reductase)
- ERG26 (sterol-4-alpha-carboxylate 3-dehydrogenase (decarboxylating))
- FAA1 (long-chain fatty acid-CoA ligase FAA1)
- FAA4 (long-chain fatty acid-CoA ligase FAA4)
- GNA1 (glucosamine 6-phosphate N-acetyltransferase)
- GPI12 (N-acetylglucosaminylphosphatidylinositol deacetylase)
- HFD1 (hexadecenal dehydrogenase)
- LAC1 (sphingosine N-acyltransferase LAC1)
- LAG1 (sphingosine N-acyltransferase LAG1)
- RAD3 (TFIIH/NER complex ATP-dependent 5'-3' DNA helicase subunit RAD3)
- SER3 (phosphoglycerate dehydrogenase SER3)
- SER33 (phosphoglycerate dehydrogenase SER33)
- SPT14 (phosphatidylinositol N-acetylglucosaminyltransferase SPT14)
- TGL1 (sterol esterase)

Identifier: DOID:1697
Synonyms: ichthyoses; non-syndromic ichthyosis; xeroderma; xerodermas
Parent terms: is a keratosis; is a Skin Abnormalities; is a Infant, Newborn, Diseases
Child terms with annotated genes: autosomal recessive congenital ichthyosis (11); Neu-Laxova syndrome 1 (2); keratosis pilaris atrophicans (1); photosensitive trichothiodystrophy 1 (1); CHIME syndrome (1); Sjogren-Larsson syndrome (3); ichthyosis vulgaris (1)
